# negative regulation of pentose-phosphate shunt

Organism: Homo sapiens
Source: Gene Ontology annotations
Aspect: biological process
Evidence codes: IMP mutant phenotype

Any process that stops, prevents or reduces the frequency, rate or extent of pentose-phosphate shunt.

Genes annotated directly (2):
- ALDOB (aldolase, fructose-bisphosphate B): involved in, IMP PMID:35122041
- TP53 (tumor protein p53): involved in, IMP PMID:21336310

Identifier: GO:1905856
Parent terms: is a regulation of pentose-phosphate shunt; is a negative regulation of purine nucleotide metabolic process
Regulates: negatively regulates pentose-phosphate shunt
